Organism: Homo sapiens
Source: miEAA, NPInter mature

microRNAs (5):
hsa-miR-219a-5p, hsa-miR-7-2-3p, hsa-miR-129-5p, hsa-miR-130a-3p, hsa-miR-129-2-3p

microRNA set: AC137932.5
